Set: PMC2885591 F1
Species: Homo sapiens
Database: Enrichr library PFOCR Pathways 2023
Study: PMC2885591
Set type: genes read from a pathway figure of a published paper
Resource: https://pfocr.wikipathways.org/

Genes (9):
- ARNT (aryl hydrocarbon receptor nuclear translocator)
- IRS1 (insulin receptor substrate 1)
- RHEB (Ras homolog, mTORC1 binding)
- VHL (von Hippel-Lindau tumor suppressor)
- MLST8 (MTOR associated protein MLST8)
- DEPTOR (DEP domain containing MTOR interacting protein)
- IRS2 (insulin receptor substrate 2)
- TSC1 (TSC complex subunit 1)
- TSC2 (TSC complex subunit 2)
